Organism: Arabidopsis thaliana
Source: Plant Cistrome DAP-seq (O'Malley et al. 2016)
Assay: DAP-seq on native, methylated leaf genomic DNA
Peaks: 114
Target rule: peak summit from 1,000 bp upstream to 200 bp downstream of the gene start

Genes with a peak near their start (39):
AT1G12451, AT1G12460, AT1G14170, AT1G55525, AT1G72240, AT2G01023, AT2G16760, AT2G36881, AT2G46550, AT3G19360, AT3G41979, AT3G54085, AT4G13230, AT4G17350, AT4G29970, AT4G38660, AT5G16920, AT5G24760, AT5G66120, ATRAD17, C4H, CBL7, CP12-3, cPT5, EMB1144,
EMB2745, HCT, LysoPL2, MAT3, MEE32, MS2, MTHFR1, MYB89, NAC096, NIP1;2, PBL1, STP12, XBAT34, YLS5

Regulon: MYB43 binding targets
Family: MYB
Product: myb domain protein 43
GEO sample: GSM1925448
